HPO Gene-Disease Associations
Organism: Homo sapiens
Source: Harmonizome
Phenotype-causing gene mutations of human phenotypes from disease knowledgebases

hypernatremic dehydration: SPINK5
proximal fibular overgrowth: CANT1
  Overgrowth of the proximal part of the fibula. (Human Phenotype Ontology, HP_0005067)
aspiration: GLRA1, GM2A, HEXA, MATR3, MID1
  Inspiration of a foreign object into the airway. (Human Phenotype Ontology, HP_0002835)
premaxillary prominence: COLEC11, EFEMP2, NFIX, NRAS
  Prominent aspect of the premaxilla. (Human Phenotype Ontology, HP_0010759)
limited elbow flexion/extension: CHST3, GPC6, SLC26A2
broad eyebrow: KCNK9, MAN1B1, ZEB2
  Regional increase in the width (height) of the eyebrow. (Human Phenotype Ontology, HP_0011229)
metacarpophalangeal joint hyperextensibility: B3GAT3
  Increased mobility of one ore more metacarpophalangeal joint. (Human Phenotype Ontology, HP_0006099)
biparietal narrowing: PTEN
  A narrowing of the biparietal diameter (i.e., of the transverse distance between the protuberances of the two parietal bones of the skull). (Human Phenotype Ontology, HP_0004422)
widely patent sagittal suture: COL11A1
  The presence of a sagittal suture (the cranial suture that separates the left and right parietal bones) that is not ossified but rather wide open at an age when it is normally closed. (Human Phenotype Ontology, HP_0005476)
bulbar signs: CHMP2B, GBA1, GFAP, MATR3
palmar hyperhidrosis: COL17A1, ITGB4, LAMA3, LAMB3, LAMC2
dilatation of the descending thoracic aorta: TGFBR1, TGFBR2
nongranulomatous uveitis: NOD2
  A form of uveitis that is not associated with the formation of granulomas. (Human Phenotype Ontology, HP_0007813)
aniridia: ELP4, FAM111A, FOXE3, PAX6, PITX2, PORCN
  OMIM mapping confirmed by DO. [SN]. (Human Disease Ontology, DOID_12271)
progressive encephalopathy: HTRA1, SUCLA2, TREX1
dysgerminoma: AKT1, CDH1, CTNNB1, MAP3K1, PRKN, PIK3CA
  A germ cell cancer that derives_from cells that give rise to egg cells. (Human Disease Ontology, DOID_4441)
paroxysmal lethargy: SLC2A1
  Repeated episodes of sudden-onset and transient lethargy. (Human Phenotype Ontology, HP_0011973)
paroxysmal bursts of laughter: ATRX, CDKL5, MECP2, UBE3A
angiokeratoma corporis diffusum: AGA, GLB1, NAGA
  OMIM mapping confirmed by DO. [SN]. (Human Disease Ontology, DOID_14499)
vestibular areflexia: ESPN
  Vestibular areflexia can be measured as the absence of the caloric nystagmus response in electronystagmography. (Human Phenotype Ontology, HP_0008568)
reduced vital capacity: MYH7, SELENON, TPM2
  An abnormal reduction on the vital capacity, which is defined as the total lung capacity (volume of air in the lungs at maximal inflation) less the residual volume (i.e., volume of air in the lungs following maximal exhalation) of the lung. (Human Phenotype Ontology, HP_0002792)
macular edema: DHDDS, NOD2, PDE6G
red-green dyschromatopsia: NR2E3, OPA1, OPN1LW, OPN1MW
  Difficulty with discriminating red and green hues. (Human Phenotype Ontology, HP_0000642)
infantile hypercalcemia: CYP24A1
varicose veins: COL5A1, ENG, FOXC2, G6PC3, NOTCH3, VHL
  A vein disease that is characterized by swollen, twisted veins visible just under the surface of the skin. (Human Disease Ontology, DOID_799)
perifollicular hyperkeratosis: KRT81, KRT83, KRT86
arachnoid cyst: FGFR2, GPSM2, NRAS, OFD1, SHANK3, XPNPEP3
  An extra-parenchymal and intra-arachnoidal collection of fluid with a composition similar to that of cerebrospinal fluid. (Human Phenotype Ontology, HP_0100702)
eruptive xanthomas: APOC2, LIPC, LPL
  Eruptive xanthomas are yellow-orange-to-red-brown papules that are often surrounded by an erythematous halo. They appear in crops on the buttocks, extensor surfaces of the extremities, and flexural creases. Acutely, variable amounts of pruritus and pain occur. (Human Phenotype Ontology, HP_0001013)
second metatarsal posteriorly placed: ERCC6
multicentric femoral head ossification: DYM
  There is normally one ossification center in the head of the femur. This term applies if there are multiple such centers. (Human Phenotype Ontology, HP_0008835)
